Organism: Homo sapiens
Source: miEAA, miRWalk GO mature

microRNAs (43):
- hsa-miR-615-3p
- hsa-miR-29c-3p
- hsa-miR-132-3p
- hsa-miR-744-3p
- hsa-miR-20a-5p
- hsa-miR-133b
- hsa-miR-30e-5p
- hsa-miR-26b-5p
- hsa-miR-133a-3p
- hsa-miR-15a-5p
- hsa-miR-181a-5p
- hsa-miR-1-3p
- hsa-miR-17-5p
- hsa-miR-30c-5p
- hsa-miR-760
- hsa-miR-335-5p
- hsa-miR-892b
- hsa-miR-877-3p
- hsa-miR-30d-5p
- hsa-miR-24-3p
- hsa-miR-101-3p
- hsa-miR-193b-3p
- hsa-miR-124-3p
- hsa-miR-148b-5p
- hsa-miR-153-3p
- hsa-miR-512-5p
- hsa-miR-876-3p
- hsa-miR-155-5p
- hsa-miR-186-5p
- hsa-miR-16-5p
- hsa-miR-3679-3p
- hsa-miR-29b-3p
- hsa-miR-193a-3p
- hsa-miR-151a-3p
- hsa-miR-20b-5p
- hsa-miR-26a-5p
- hsa-miR-181b-5p
- hsa-miR-29a-3p
- hsa-miR-661
- hsa-miR-518a-5p
- hsa-miR-92a-3p
- hsa-miR-582-5p
- hsa-miR-320a-3p

microRNA set: GO0019725 cellular homeostasis
